VKORC1
Homo sapiens, miEAA, NPInter mature

microRNAs (19):
- hsa-miR-3155a
- hsa-miR-874-3p
- hsa-miR-16-1-3p
- hsa-miR-4292
- hsa-miR-515-3p
- hsa-miR-484
- hsa-miR-326
- hsa-miR-298
- hsa-miR-33b-3p
- hsa-miR-24-2-5p
- hsa-miR-519e-3p
- hsa-miR-4284
- hsa-miR-4299
- hsa-miR-449b-3p
- hsa-miR-1915-3p
- hsa-miR-3170
- hsa-miR-596
- hsa-miR-1226-3p
- hsa-miR-153-3p
